Organism: Homo sapiens
Source: HGNC gene groups

Members (2):
- ADPRM (ADP-ribose/CDP-alcohol diphosphatase, manganese dependent)
- TIGAR (TP53 induced glycolysis regulatory phosphatase)

Further genes annotated to more specific terms (13):
- FBP1 (fructose-bisphosphatase 1)
- BPGM (bisphosphoglycerate mutase)
- PFKFB2 (6-phosphofructo-2-kinase/fructose-2,6-biphosphatase 2)
- G6PC2 (glucose-6-phosphatase catalytic subunit 2)
- G6PC3 (glucose-6-phosphatase catalytic subunit 3)
- PGAM4 (phosphoglycerate mutase family member 4)
- PGAM1 (phosphoglycerate mutase 1)
- PFKFB3 (6-phosphofructo-2-kinase/fructose-2,6-biphosphatase 3)
- PFKFB4 (6-phosphofructo-2-kinase/fructose-2,6-biphosphatase 4)
- G6PC1 (glucose-6-phosphatase catalytic subunit 1)
- PGAM2 (phosphoglycerate mutase 2)
- FBP2 (fructose-bisphosphatase 2)
- PFKFB1 (6-phosphofructo-2-kinase/fructose-2,6-biphosphatase 1)

Gene group: Sugar phosphatases
Identifier: HGNC group 1073
Parent terms: subgroup of Phosphatases
Child terms with annotated genes: Glucose 6-phosphatases, catalytic (G6PC) (3); Fructose-1,6-bisphosphatases (FBP) (2); 6-phosphofructo-2-kinase/fructose-2,6-biphosphatase family (PFKFB) (4); Bisphosphoglycerate phosphatases (4)
